Organism: Caenorhabditis elegans
Source: WormCat

Genes (32):
- C49C3.10 (Protein kinase domain-containing protein)
- dyf-5 (Serine/threonine-protein kinase dyf-5)
- F09C12.2 (Mitogen-activated protein kinase)
- F21F3.2 (Protein kinase domain-containing protein)
- gck-2 (Mitogen-activated protein kinase kinase kinase kinase)
- gskl-2 (Protein kinase domain-containing protein)
- jip-1 (JNK-interacting protein 1;PID domain-containing protein)
- jkk-1 (Dual specificity mitogen-activated protein kinase kinase jkk-1)
- jnk-1 (Stress-activated protein kinase jnk-1)
- K11H12.9 (Protein kinase domain-containing protein)
- mak-1 (MAP kinase-activated protein kinase mak-1)
- mak-2 (MAP kinase-activated protein kinase mak-2)
- mapk-15 (Mitogen-activated protein kinase 15)
- mek-2 (Dual specificity mitogen-activated protein kinase kinase mek-2)
- mekk-3 (non-specific serine/threonine protein kinase)
- mkk-4 (MAP kinase kinase mkk-4)
- mnk-1 (MAP kinase-interacting serine/threonine-protein kinase mnk-1)
- mpk-1 (Mitogen-activated protein kinase mpk-1)
- mpk-2 (Mitogen-activated protein kinase)
- mtk-1 (Protein kinase domain-containing protein)
- nipi-3 (Protein nipi-3)
- pmk-2 (Mitogen-activated protein kinase pmk-2;mitogen-activated protein kinase)
- sek-3 (mitogen-activated protein kinase kinase)
- sek-4 (mitogen-activated protein kinase kinase)
- sek-5 (mitogen-activated protein kinase kinase)
- sek-6 (mitogen-activated protein kinase kinase)
- sgk-1 (Serine/threonine-protein kinase sgk-1)
- sma-5 (Mitogen-activated protein kinase sma-5;Protein kinase domain-containing protein)
- Y105C5A.24 (Protein kinase domain-containing protein)
- Y106G6D.4 (Protein kinase domain-containing protein)
- Y106G6E.1 (Protein kinase domain-containing protein)
- Y51B9A.9 (Protein kinase domain-containing protein)

Category: Signaling: MAPK
